Therapeutic Target Database, clinical trial target

Drugs by highest clinical status
Phase 2: Daxdilimab

Function: Functions coreceptor to limit the innate immune responses to viral infections; signaling occurs via FCER1G (PubMed:16735691, PubMed:19564354). Down-regulates the production of IFNA1, IFNA2, IFNA4, IFNB1 and TNF by plasmacytoid dendritic cells that have been exposed to influenza virus or cytidine-phosphate-guanosine (CpG) dinucleotides, indicating it functions as negative regulator of TLR7 and TLR9 signaling cascades (PubMed:16735691, PubMed:19564354, PubMed:24586760). Down-regulates interferon production in response to interaction with BST2 on HIV-1 infected cells (PubMed:26172439). Activates a signaling cascade in complex with FCER1G that results in phosphorylation of Src family and Syk kinases and thereby triggers mobilization of intracellular Ca(2+) (PubMed:16735691, PubMed:19564354). Does not interfere with the differentiation of plasmacytoid dendritic cells into antigen-presenting cells (PubMed:24586760). {ECO:0000269|PubMed:16735691, ECO:0000269|PubMed:19564354, ECO:0000269|PubMed:24586760, ECO:0000269|PubMed:26172439}.
Synonyms: CD85 antigen-like family member G; Immunoglobulin-like transcript 7; ILT-7; CD85g
Gene: LILRA4
Target: Leukocyte immunoglobulin-like receptor subfamily A member 4 (LILRA4)
